microRNA set: CDH18
Species: Homo sapiens
Database: miEAA, miRTarBase mature

microRNAs (1):
- hsa-let-7e-5p
